MP_ABNORMAL_HEAD_SHAPE
Mus musculus, MSigDB 2026.2.Mm, Mammalian Phenotype Ontology

any anomaly in the characteristic surface outline or contour of a head of an organism

Exact source: MP:0011495

Members (147):
2700049A03Rik Spty2d1 Phgdh Gsx1 Slc25a1 Zic2 Fgf9 Top2b Atp1b1 Cacna1s Arnt Creb3l2 Frem1 Rexo1 Dzip1l Bdnf Lmnb1 Sec24b Gusb Sptan1 Zmym2 Sf3b4 Nek1 Csgalnact1 Arsb
Col11a1 Jmjd6 Tcof1 Slc39a9 T Vcl Kif14 Enkur Atp13a1 Src Tmem209 Amt Uggt1 Fgfr3 Usb1 Tgds Pgap1 Traf7 Sp7 Tbx15 Ski Apaf1 Otx2 Chp1 Alx1
Mthfd1l Pomk Cyp51 Adamts6 Cnnm2 Sox9 Hhat Ndst1 Arpc1a Slc30a9 Kat6b Eml1 Nfia Fras1 Hmox1 Nxn Mboat7 Ltbp3 Ehbp1 Ak7 Vangl2 Tmem94 Rbm45 Gtf2ird1 Trp53bp2
Crkl Slmap Lrrc56 Gja1 Chd7 Kctd5 Mmp14 Kdf1 Foxh1 Fat1 Snx3 Pcnt Slc35d1 Kcnj13 Gramd1b Gtf2i Barx1 Gmeb2 Nosip Atr Ednra Sufu Chuk Cep135 Fgfr2
Tmem132a Psip1 Urm1 Zfp414 Stt3b Axin2 Alg3 E2f4 Slc10a7 Grhl2 Ubn2 Dnmt3b Zfp503 Bpnt2 Msx1 Rprd2 Tmem107 Ctnnb1 Larp1 Lrp6 Npr2 Pign Nipbl Gcn1 Ebf2
Disp1 Hesx1 Cilk1 Gli2 Kif1b Ppox Tedc2 Braf Hmga2 Col2a1 Bltp2 Axin1 Got2 Pgap2 Rit1 Pkdcc Cep290 Csnk2a1 Maf Ppfibp1 Ptch1 Anapc15
